vitamin K metabolic process
Homo sapiens, Harmonizome dataset GO Biological Process Annotations 2025

The chemical reactions and pathways involving any of the forms of vitamin K, quinone-derived vitamins which are involved in the synthesis of blood-clotting factors in mammals. Vitamin K substances share a methylated naphthoquinone ring structure and vary in the aliphatic side chains attached to the molecule. (Gene Ontology, GO_0042373)

Link: http://amigo.geneontology.org/amigo/term/GO:0042373
Set type: biological process
Association: gene-biological process associations from curated gene annotations
Measurement: association by literature curation

Genes (9):
AIFM2 CBR1 CYP4F11 CYP4F2 GGCX NQO1 UBIAD1 VKORC1 VKORC1L1
